# voltage-gated potassium channel activity (GO:0005249)

Organism: Caenorhabditis elegans
Source: WormEnrichr library GO Molecular Function GeneRIF Predicted zscore
Set type: genes predicted for the term from their co-expression with genes already linked to it

Genes (200):
cpna-5 dop-3 unc-58 abts-3 nssp-70 F32B5.7 prhg-1 W05F2.7 tmem-132 unc-73 lite-1 klp-4 H10E21.5 pghm-1 pde-4 Y73F8A.5 ptp-3 unc-7 ilcr-1 dop-2 daf-37 cest-19 exp-2 nhr-1 kin-1
lron-5 cdka-1 C34B4.3 T28D6.5 scd-2 pll-1 DH11.5 unc-79 trk-1 mgl-3 ckr-2 rhgf-1 glr-5 nep-26 snt-4 madd-4 nep-21 ceh-18 tom-1 pgal-1 lgc-39 F28E10.1 gpcp-1 kvs-1 T13H5.1
slo-2 rgs-6 egl-10 H01G02.3 dop-1 sphr-1 frm-3 shl-1 npr-2 lim-9 ccb-1 mfsd-6 tyra-3 glr-1 unc-77 unc-2 unc-14 T12A7.2 dmsr-1 marc-5 clip-1 sol-1 rbf-1 plc-1 K05F1.6
unc-25 jnk-1 camt-1 kcc-2 cca-1 kin-29 qui-1 snet-1 glc-3 unc-41 npr-28 lec-3 lev-10 daf-7 acy-2 pde-1 unc-18 ZK265.7 tpa-1 amt-3 lgc-56 lge-1 clh-2 syd-1 flp-9
mec-7 tag-180 glb-24 unc-43 sbt-1 acy-1 olrn-1 F21D12.3 dgk-1 dgk-5 gar-1 jph-1 nrx-1 frm-8 nlp-99 ZC581.9 dmsr-8 kin-2 aex-3 unc-9 shk-1 ncx-4 saeg-1 gpa-7 cla-1
inx-1 dlk-1 mgl-2 tax-6 tmc-1 unc-1 nca-2 K02F2.5 gar-2 pitp-1 cab-1 frpr-9 npr-16 atln-2 ZC443.4 sipa-1 unc-36 mpz-1 cal-4 tbc-16 H11E01.3 F54G2.1 npr-18 unc-104 unc-103
F10E7.9 unc-10 srsy-2 che-12 F57C7.4 lgc-58 hif-1 rpy-1 cha-1 kcnl-3 nep-11 apt-9 R13H7.2 bug-1 cmk-1 aat-5 twk-2 K09E4.4 seb-3 che-7 gbb-2 kcnl-1 arcp-1 twk-17 slo-1
lin-14 gbb-1 egl-2 unc-13 egl-19 unc-80 dop-5 pdfr-1 sad-1 ptl-1 pdf-1 mec-18 mec-1 ida-1 T28D6.4 C26D10.6 twk-43 lin-2 jip-1 mec-9 egl-8 gpr-158 kvs-3 nlp-14 T06G6.3
